Gene-disease associations from all sources, text mining included, DisGeNET
Organism: Homo sapiens
Each line gives the genes, then the name.

MTHFR -> Mthfr Deficiency, Thermolabile Type
PROM1 -> Mucin-Producing Intrahepatic Cholangiocarcinoma
SELP -> Mucin-producing adenocarcinoma
ALK, EML4 -> Mucinous (colloid) adenocarcinoma
CHST4 -> Mucinous adenocarcinoma of colon
CHGA -> Mucinous adenocarcinoma, intestinal type
MUC2, PIK3CA -> Mucinous breast cancer
FH, MYC -> Mucinous cystadenoma of ovary
TP53 -> Mucinous cystic tumor of borderline malignancy
BRAF -> Mucinous endometrial carcinoma
PRCC, TFE3, IRX5, AMACR, VSTM2A -> Mucinous tubular and spindle cell carcinoma
SFRP4 -> Mucocele
BRCA1 -> Mucocele of appendix
LEP -> Mucocele of gallbladder
NT5E -> Mucocele of salivary gland
WDR35 -> Mucociliary clearance defect
DSP -> Mucocutaneous herpes simplex
TNFRSF8 -> Mucocutaneous ulcer
CRTC1, MAML2 -> Mucoepidermoid Breast Carcinoma
CDKN2A, CRTC1, MAML2 -> Mucoepidermoid Tumor
EGFR, CRTC1 -> Mucoepidermoid carcinoma of parotid gland
CRTC1, MAML2 -> Mucoepidermoid carcinoma, high grade
GNPTAB -> Mucolipidosis 2
GLB1 -> Mucolipidosis II [I-cell disease]
GNPTAB -> Mucolipidosis III Alpha Beta, Atypical
GNPTG, GNPTAB -> Mucolipidosis III Gamma
IDUA, SLC26A1 -> Mucopolysaccharidosis V
GUSB, CD34, ATN1, IDUA, PLXNA2 -> Mucopolysaccharidosis VII
GLB1, GALNS, TMPPE, IDUA -> Mucopolysaccharidosis type IVB
TP53, NES -> Mucosal Melanoma of the Head and Neck
ANPEP, CXCL8, BEST1, SLCO1B1 -> Mucosal erosion
RET, MT1A, NTRK1 -> Mucosal neuromas
STK11 -> Mucosal pigmentation
AREG, RUNX3, EGF -> Mucous membrane hyperplasia
IL16 -> Mucus polyp
FGFR3, FGFR1, FGFR2 -> Muenke Syndrome
WNT4, CDK1, IL5, ITGAX, POLD1 -> Mullerian Aplasia and Hyperandrogenism
AMH -> Mullerian inhibiting factor deficiency
AGT, FBN1 -> Multi vessel coronary artery disease
ATP7A, HFE -> Multi-organ disorder
